# T173

Organism: Homo sapiens
Source: Harmonizome dataset CCLE Cell Line Gene CNV Profiles
Set type: cell line
Association: gene-cell line associations by copy number variation of gene across cell lines
Measurement: copy number variation by microarray

High copy number (6):
LINC03033, RBL2, UBE2U, TPTE2P6, OR52E8, OR7E156P

Low copy number (36):
PEAR1, ZNF592, NPC1L1, LINC00473, CFAP90, DCHS2, SNAR-C4, SNAR-C3, SLC39A11, SPMIP4, PRSS3P2, CAB39L, LOC642423, SNAR-A12, SNAR-A1, SNAR-C2, SNAR-C5, SNAR-C1, SNAR-A13, SNAR-A2, LOC649352, FGF9, LINC00457, LOC284009, BOK-AS1,
WWOX, FEM1A, HSPG2, C2CD2, RMST, PDE4DIP, SLC2A9, SNX29, PFN1P2, LOC653513, NBPF9
